Disease: Niemann-Pick disease
Species: Homo sapiens
Database: Alliance of Genome Resources disease annotations
Description: A sphingoliidosis characterized by the accumulation of the lipid sphingomyelin in lysosomes in cells.
Identifier: DOID:14504
Synonyms: lipoid histiocytosis; Niemann Pick diseases; sphingomyelinase deficiencies; sphingomyelinase deficiency; sphingomyelinase deficiency disease; sphingomyelin lipidosis
Parent terms: is a sphingolipidosis; is a non-Langerhans-cell histiocytosis
Child terms with annotated genes: Niemann-Pick disease type A (1); Niemann-Pick disease type B (1); Niemann-Pick disease type C1 (2); Niemann-Pick disease type C2 (1)
Evidence codes: IAGP association of genotype and phenotype; IEA electronic annotation

Associated genes (4):
- NPC2 (NPC intracellular cholesterol transporter 2): implicated via orthology, IEA based on Npc2 (Mmu), Npc2a (Dme), Npc2b (Dme) | implicated, IAGP PMID:11567215
- SMPD1 (sphingomyelin phosphodiesterase 1): implicated, IAGP PMID:12556236 | implicated via orthology, IEA based on Smpd1 (Mmu)
- NPC1 (NPC intracellular cholesterol transporter 1): implicated via orthology, IEA based on NCR1 (Sce), Npc1 (Mmu), Npc1a (Dme), ncr-1 (Cel), ncr-2 (Cel
- NPC1L1 (NPC1 like intracellular cholesterol transporter 1): implicated via orthology, IEA based on NCR1 (Sce), ncr-1 (Cel)
